# GOMF_PROTEOGLYCAN_BINDING

Organism: Mus musculus
Source: MSigDB 2026.2.Mm, GO molecular function

proteoglycan binding

Members (53):
- Ctsk (cathepsin K)
- Gpnmb (glycoprotein (transmembrane) nmb)
- Lipc (lipase C, hepatic type)
- Hrg (histidine-rich glycoprotein)
- Agrn (agrin)
- Lrrtm4 (leucine rich repeat transmembrane neuronal 4)
- Col5a3 (collagen, type V, alpha 3)
- Nid1 (nidogen 1)
- Ctsb (cathepsin B)
- Ptprs (protein tyrosine phosphatase receptor type S)
- Chrd (chordin)
- Cts8 (cathepsin 8)
- Col5a1 (collagen, type V, alpha 1)
- Fst (follistatin)
- Lpl (lipoprotein lipase)
- Nf1 (neurofibromin 1)
- Fn1 (fibronectin 1)
- App (amyloid beta precursor protein)
- Ctss (cathepsin S)
- Itgam (integrin alpha M)
- Ptprc (protein tyrosine phosphatase receptor type C)
- Hpse2 (heparanase 2)
- Cfhr4 (complement factor H-related 4)
- Sbpl (spermine binding protein-like)
- Tnc (tenascin C)
- Psg22 (pregnancy-specific beta-1-glycoprotein 22)
- Slit1 (slit guidance ligand 1)
- Apoe (apolipoprotein E)
- Ptprf (protein tyrosine phosphatase receptor type F)
- Comp (cartilage oligomeric matrix protein)
- Cfh (complement component factor h)
- Fbln7 (fibulin 7)
- Ctsl (cathepsin L)
- Fcna (ficolin A)
- Sdcbp (syndecan binding protein)
- Ctsj (cathepsin J)
- Mfn2 (mitofusin 2)
- Dag1 (dystroglycan 1)
- Ptn (pleiotrophin)
- Ctsm (cathepsin M)
- Grem1 (gremlin 1, DAN family BMP antagonist)
- Hpse (heparanase)
- Slit2 (slit guidance ligand 2)
- Sema5a (sema domain, seven thrombospondin repeats (type 1 and type 1-like), transmembrane domain (TM) and short cytoplasmic domain, (semaphorin) 5A)
- Psg23 (pregnancy-specific beta-1-glycoprotein 23)
- Sbp (spermine binding protein)
- Pla2g2d (phospholipase A2, group IID)
- Psg17 (pregnancy specific beta-1-glycoprotein 17)
- Fcnb (ficolin B)
- BC051665 (cDNA sequence BC051665)
- Col2a1 (collagen, type II, alpha 1)
- Atp1a3 (ATPase, Na+/K+ transporting, alpha 3 polypeptide)
- Cts3 (cathepsin 3)

Exact source: GO:0043394
